Neuromuscular Manifestations
Rattus norvegicus, Rat Genome Database disease ontology annotations

Signs and symptoms associated with diseases of the muscle, neuromuscular junction, or peripheral nerves.

Identifier: DOID:9000165
Synonyms: Muscle Disease Manifestation; Muscle Disease Manifestations; Neuromuscular Manifestation; Neuromuscular Signs and Symptoms
Parent terms: is a Neurologic Manifestations
Child terms with annotated genes: muscular atrophy (140); Muscle Cramp (6); Fasciculation (9); Myokymia (9); Muscle Weakness (215); Muscle Hypotonia (1012); Spasm (44); Tetany (3); Muscle Hypertonia (255); Myotonia (11)
Further genes annotated only to more specific terms: 1290
Evidence codes: ISO sequence orthology

Genes annotated directly (4):
- Lamc1 (laminin subunit gamma 1): ISO from CTD PMID:30476904
- Angpt1 (angiopoietin 1): ISO from CTD PMID:30476904
- Snap25 (synaptosome associated protein 25): ISO from CTD PMID:17023870
- Tpi1 (triosephosphate isomerase 1): ISO from CTD PMID:2876430
